Organism: Homo sapiens
Source: Enrichr library Rummagene signatures
Set type: gene sets mined from supplementary tables of open-access papers
Resource: https://rummagene.com/

Labelled down (15):
NCAPD2 RPS6KB2 SCAF1 SH3BP5L SHKBP1 SHPK SMPDL3B SNRNP70 SPRED2 SYVN1 TCERG1 VHL WIPI2 ZFHX3 ZNF384

Set: PMC6547541-13059 2019 1713 MOESM2 ESM.xlsx-Clo DN-Unnamed 55
Study: PMC6547541
